Organism: Drosophila melanogaster
Source: Gene Ontology annotations
Aspect: biological process
Evidence codes: IEA electronic annotation

Genes annotated directly (1):
- CG8891 (uncharacterized protein): involved in, IEA

Further genes annotated to more specific terms (2):
- dUTPase (Deoxyuridine triphosphatase)
- fal (falten)

GO term: deoxyribonucleoside triphosphate catabolic process
The chemical reactions and pathways resulting in the breakdown of a deoxyribonucleoside triphosphate, a compound consisting of a nucleobase linked to a deoxyribose sugar esterified with triphosphate on the sugar.
Identifier: GO:0009204
Synonyms: deoxyribonucleoside triphosphate breakdown; deoxyribonucleoside triphosphate catabolism; deoxyribonucleoside triphosphate degradation
Parent terms: is a nucleotide catabolic process; is a deoxyribonucleoside triphosphate metabolic process; is a deoxyribose phosphate catabolic process
Child terms with annotated genes: dGTP catabolic process (1); dUTP catabolic process (1)
